Organism: Homo sapiens
Source: Enrichr library GlyGen Glycosylated Proteins 2022
Set type: proteins carrying a glycan
Resource: https://www.glygen.org/

Genes (10):
- CGB3 (chorionic gonadotropin subunit beta 3)
- EPO (erythropoietin)
- GYPA (glycophorin A (MNS blood group))
- IFNA2 (interferon alpha 2)
- MMP9 (matrix metallopeptidase 9)
- MUC1 (mucin 1, cell surface associated)
- PTPRC (protein tyrosine phosphatase receptor type C)
- SHBG (sex hormone binding globulin)
- SPN (sialophorin)
- TNF (tumor necrosis factor)

Gene list: G56682BC
